# Glycine N-methyltransferase deficiency

Organism: Homo sapiens
Source: Enrichr library Rare Diseases AutoRIF ARCHS4 Predictions
Set type: genes associated with a disease
Resource: https://amp.pharm.mssm.edu/geneshot/

Genes (200):
PLG, SHMT1, DPYS, APOC4-APOC2, C5, A1CF, ICAM1, F11, ARG1, LPA, GLYAT, SLC22A10, KNG1, APOF, FMO3, RBP4, SERPINC1, NAGLU, PGLYRP2, ABCG8, SERPING1, PAH, ACOT12, AFM, C9,
FGA, HGD, SPHK1, HP, MBL2, AGXT2, APOC2, BAAT, VTN, G6PC1, INHBC, CYP2C18, ABCG5, C3P1, RP4-608O15.3, CYP2A6, SLC10A1, SLCO1B1, SPSB1, TAT, C3, ADH6, SLC22A1, PIPOX, ABCB4,
FTL, TF, GNMT, CPB2, ACSM5, CFI, AKR1C4, PC, ALB, CFHR4, ABCB11, SLC25A47, APOA5, CFHR5, ANGPTL3, APOH, EPHX1, SERPINA1, AMBP, PRODH2, EHHADH, C4BPA, KLKB1, NAT2, PLGLB2,
SEC16B, UGT2B10, AGT, OTC, CFB, AADAC, FGG, PON1, ITIH1, CYP2E1, NR1H4, RP5-966M1.6, CFH, CYP2D6, ITIH2, HGFAC, TMEM176A, C1S, HPR, ARHGEF10L, HAO1, ITIH4, ITIH3, XXBAC-BPG116M5.17, NR1I2,
CYP8B1, BHMT2, AOX1, F12, C6, FGL1, SARDH, ADH1C, CERS2, HSD17B6, C2, AMDHD1, CYP27A1, MST1P2, UGT1A4, TMPRSS6, HPX, FETUB, CYP2C9, MTND4P20, C4A, MLXIPL, GBP7, F13B, NECTIN2,
CFHR2, APOC3, SULT2A1, UGT2B7, ANG, MMP19, F7, APOE, CFHR1, APCS, ACSM2A, MST1, GCKR, SLC2A2, ADH4, ASL, HPD, PCK2, MAT1A, ALDH4A1, GJB1, FTCD, SLC38A3, HAO2, HPN,
SLC22A7, GYS2, OSGIN1, CYP4F2, HYAL1, PROC, ACSM2B, SERPINA4, C8B, LAMP1, SERPINA7, UROC1, SLC39A14, CYP4A11, UGT2B4, FCN2, SLC28A1, ASGR2, RBP5, F2, SERPINF2, CYP4A22, HRG, NUCB1, ADH1A,
GLYATL1, TFR2, RGN, SERPINA11, SDS, CFHR3, SERPIND1, GLYCTK, C8A, TDO2, UGT1A3, APOC1, ORM2, ORM1, CYP2C8, FGB, ACOX2, SAA4, HABP2, ASGR1, PXDC1, F9, POR, C4B, AGXT
